GO0030833 regulation of actin filament polymerization
Mus musculus, miEAA, miRWalk GO mature

microRNAs (16):
- mmu-miR-124-3p
- mmu-miR-15a-5p
- mmu-miR-17-5p
- mmu-miR-19b-3p
- mmu-miR-1a-3p
- mmu-miR-22-3p
- mmu-miR-223-3p
- mmu-mir-29a
- mmu-miR-29a-3p
- mmu-miR-29b-3p
- mmu-miR-301b-3p
- mmu-miR-30e-5p
- mmu-miR-340-5p
- mmu-miR-497a-5p
- mmu-miR-883a-5p
- mmu-miR-9-5p
